GO term: collagen-activated tyrosine kinase receptor signaling pathway
Species: Sus scrofa
Database: Gene Ontology annotations
Description: The series of molecular signals initiated by collagen binding to its receptor on the surface of a target cell where the receptor possesses tyrosine kinase activity, and ending with the regulation of a downstream cellular process, e.g. transcription.
Identifier: GO:0038063
Synonyms: collagen-activated RTK signaling pathway; collagen-activated tyrosine kinase receptor signalling pathway
Parent terms: is a cell surface receptor protein tyrosine kinase signaling pathway; is a collagen-activated signaling pathway
Aspect: biological process
Evidence codes: IBA biological aspect of ancestor; IEA electronic annotation

Genes annotated directly (5):
- COL4A2 (collagen type IV alpha 2 chain): involved in, IBA
- COL4A6 (collagen type IV alpha 6 chain): involved in, IBA
- DDR1 (discoidin domain receptor tyrosine kinase 1): involved in, IEA
- DDR2 (discoidin domain receptor tyrosine kinase 2): involved in, IEA
- UBASH3B (ubiquitin associated and SH3 domain containing B): involved in, IBA
